Organism: Homo sapiens
Source: Harmonizome dataset GO Biological Process Annotations 2025
Set type: biological process
Association: gene-biological process associations from curated gene annotations
Measurement: association by literature curation

Genes (18):
- NPPB (natriuretic peptide B)
- DRD3 (dopamine receptor D3)
- FFAR3 (free fatty acid receptor 3)
- SCPEP1 (serine carboxypeptidase 1)
- APLN (apelin)
- PRCP (prolylcarboxypeptidase)
- ADIPOQ (adiponectin, C1Q and collagen domain containing)
- TAC4 (tachykinin precursor 4)
- NANOS1 (nanos C2HC-type zinc finger 1)
- RNLS (renalase, FAD dependent amine oxidase)
- NANOS2 (nanos C2HC-type zinc finger 2)
- NPPA (natriuretic peptide A)
- BMPR2 (bone morphogenetic protein receptor type 2)
- DRD2 (dopamine receptor D2)
- CALCA (calcitonin related polypeptide alpha)
- GPR37L1 (G protein-coupled receptor 37 like 1)
- NANOS3 (nanos C2HC-type zinc finger 3)
- TAC1 (tachykinin precursor 1)

Set: negative regulation of blood pressure
Any process in which the force of blood traveling through the circulatory system is decreased. (Gene Ontology, GO_0045776)
Link: http://amigo.geneontology.org/amigo/term/GO:0045776
